Organism: Mus musculus
Source: Enrichr library MGI Mammalian Phenotype Level 4 2024
Set type: genes associated with a phenotype
Resource: http://www.informatics.jax.org/

Genes (16):
Pitx2 Daw1 Megf8 Sirt1 Rxra Hey2 Ift140 Hhex Pdlim7 Tgfb2 Chtop Ntf3 Hbegf Arid2 Cybb Adam17

Gene list: Abnormal Atrioventricular Valve Morphology MP:0002745
